Organism: Homo sapiens
Source: Harmonizome dataset HPO Gene-Disease Associations
Set type: phenotype
Association: gene-phenotype associations by mapping disease genes to disease phenotypes
Measurement: association by data aggregation

Genes (380):
AAAS, ABCA12, ABCA3, ACE, ACOX1, ACTA1, ACVR1, ACVRL1, ADAMTS13, ADAMTSL2, ADCY6, AGGF1, AGK, AGRN, AGT, AGTR1, AIFM1, ALAS2, ALDH7A1, ALMS1, ARX, ASAH1, ASCL1, ASNS, ATRX,
BAG3, BCS1L, BDNF, BIN1, BMPER, BMPR2, BOLA3, BTD, CASR, CAV1, CCBE1, CCN2, CCR6, CDC6, CDT1, CFAP298, CFL2, CHAT, CHD7, CHMP2B, CHRNA1, CHRNB1, CHRND, CHRNE, CHRNG,
CISD2, CLCF1, CNTN1, CNTNAP1, COA5, COL11A1, COL11A2, COL1A1, COL1A2, COL2A1, COL3A1, COL6A1, COL6A2, COL6A3, COLQ, COX10, COX14, COX15, COX20, COX6B1, COX7B, CPS1, CPT2, CRLF1, CRYAB,
CSF2RB, CSPP1, CTLA4, CTSD, CUL7, CYB5R3, CYP27A1, DCTN1, DES, DLL3, DMD, DMPK, DNA2, DNAAF11, DNAAF3, DNAAF5, DNASE1L3, DNM2, DOK7, DPAGT1, DPM1, DRC2, DSC2, DST, DYNC2H1,
DYNC2I1, DYNC2I2, EDN3, EFEMP2, EIF2AK4, EIF4A3, ENG, EPOR, ERBB3, ERBB4, ERF, ETFA, ETFB, ETFDH, EXOSC3, FAM111A, FAM20C, FASTKD2, FAT4, FBLN5, FBN1, FBP1, FGFR1, FGFR2, FGFR3,
FHL1, FKBP10, FKRP, FKTN, FLNA, FLNB, FLNC, FOXF1, FOXI1, FOXRED1, G6PC3, GAA, GATA2, GBA1, GDNF, GLA, GLUL, GMPPA, GMPPB, HADHA, HADHB, HBB, HCCS, HES7, HLA-B,
HLA-DPB1, HLA-DRB1, HLCS, HRAS, HSPG2, HYDIN, IDH1, IDH2, IFT140, IFT172, IFT80, IGHMBP2, IGHV4-34, IL1RN, INPPL1, INVS, IRF5, ISCU, ITGA3, JAK2, JPH2, KCNJ10, KLHL41, KRT14, KRT16,
KRT17, KRT5, KRT6A, KRT6B, LAMA2, LAMA3, LBR, LFNG, LIAS, LIFR, LIG4, LMNA, LRP5, LYRM4, LYRM7, MAMLD1, MATR3, MCCC1, MCCC2, MCM4, MECP2, MEGF10, MESP2, MGME1, MMAA,
MMAB, MMUT, MPC1, MPL, MRPL3, MT-CO1, MT-CO2, MT-CO3, MT-ND1, MT-ND4, MT-ND5, MT-ND6, MT-TF, MT-TH, MT-TL1, MT-TQ, MT-TS1, MT-TS2, MT-TW, MTM1, MTRR, MUSK, MYD88, MYH7, NAGS,
NBN, NDUFA1, NDUFA10, NDUFA11, NDUFA12, NDUFA2, NDUFA9, NDUFAF1, NDUFAF2, NDUFAF3, NDUFAF4, NDUFAF5, NDUFAF6, NDUFB3, NDUFB9, NDUFS1, NDUFS2, NDUFS3, NDUFS4, NDUFS6, NDUFS7, NDUFS8, NDUFV1, NDUFV2, NEB,
NFIX, NFU1, NKX2-1, NOD2, NPC2, NPHS1, NSUN2, NUBPL, OCRL, ODAD1, ODAD2, ORC1, ORC4, ORC6, OTX2, PET100, PEX1, PEX10, PEX11B, PEX12, PEX13, PEX14, PEX16, PEX19, PEX2,
PEX26, PEX3, PEX5, PEX6, PEX7, PGM1, PHOX2B, PHYH, PIGT, PIP5K1C, PKHD1, PLEC, PLEKHG5, PLOD1, PLOD2, PMP22, POLG, POLR1C, POLR1D, POMK, POMT2, PRKCSH, PRPS1, PRRX1, PRTN3,
PSAP, PSMB8, PTEN, PTPN22, RAPSN, REN, RET, RMRP, RNU4ATAC, RUNX2, RYR1, SARS2, SBDS, SCN4A, SCN5A, SDHA, SEC63, SELENON, SEMA3E, SEPTIN9, SF3B4, SFTPA2, SFTPB, SFTPC, SH2B3,
SLC12A6, SLC25A1, SLC25A20, SLC25A3, SLC26A2, SLC26A4, SLC2A10, SLC34A2, SLC52A2, SLC52A3, SLC7A7, SMAD4, SMN1, SMPD1, SOX9, SPAG1, SPEG, STAC3, STRA6, SUCLA2, SUCLG1, SURF1, SYNE2, TACO1, TARDBP,
TBX2, TBX4, TCOF1, TET2, TK2, TMEM231, TMEM70, TNNT1, TNPO3, TPI1, TPM3, TRPV4, TSC1, TSC2, TSFM, TSPYL1, TTC21B, UBA1, UBE3B, VCL, VRK1, WAS, WDR19, WDR35, WFS1,
WIPF1, YARS2, ZC4H2, ZMPSTE24, ZMYND10

Gene list: respiratory insufficiency
Failure to adequately provide oxygen to cells of the body and to remove excess carbon dioxide. (Human Phenotype Ontology, HP_0002093)
Link: http://compbio.charite.de/hpoweb/showterm?id=HP:0002093
